Disease: CINCA syndrome
Species: Rattus norvegicus
Database: Alliance of Genome Resources disease annotations
Description: An autoimmune disease characterized by neonatal onset of cutaneous symptoms, chronic meningitis, and joint manifestations with recurrent fever and inflammation that has material basis in heterozygous mutation in the NLRP3 gene on chromosome 1q.
Identifier: DOID:0090029
Synonyms: CAPS3; chronic infantile neurological cutaneous and articular syndrome; chronic infantile neurological cutaneous articular syndrome; chronic infantile neurologic cutaneous and articular syndrome; chronic neurologic cutaneous and articular syndrome; CINCA
Parent terms: is a autosomal dominant disease; is a autoimmune disease; is a Cryopyrin-Associated Periodic Syndromes
Evidence codes: IEA electronic annotation

Associated genes (1):
- Nlrp3 (NLR family, pyrin domain containing 3): implicated via orthology, IEA based on NLRP3 (Hsa), Nlrp3 (Mmu)
